Organism: Homo sapiens
Source: Harmonizome dataset GeneRIF Biological Term Annotations
Set type: biological term
Association: gene-biological term associations from literature-supported statements describing functions of genes
Measurement: association by literature curation

Genes (123):
- LEP (leptin)
- CNNM4 (cyclin and CBS domain divalent metal cation transport mediator 4)
- POU5F1 (POU class 5 homeobox 1)
- SLC12A5 (solute carrier family 12 member 5)
- SOD1 (superoxide dismutase 1)
- FOXP3 (forkhead box P3)
- HMOX1 (heme oxygenase 1)
- TPH1 (tryptophan hydroxylase 1)
- ITPA (inosine triphosphatase)
- SLC12A2 (solute carrier family 12 member 2)
- CCN2 (cellular communication network factor 2)
- ATF6 (activating transcription factor 6)
- TGFB1 (transforming growth factor beta 1)
- ADIPOR2 (adiponectin receptor 2)
- APP (amyloid beta precursor protein)
- HCRT (hypocretin neuropeptide precursor)
- PSEN1 (presenilin 1)
- CXCL8 (C-X-C motif chemokine ligand 8)
- TNFSF12 (TNF superfamily member 12)
- NOS1 (nitric oxide synthase 1)
- SREBF1 (sterol regulatory element binding transcription factor 1)
- GPX1 (glutathione peroxidase 1)
- ROCK1 (Rho associated coiled-coil containing protein kinase 1)
- PTH (parathyroid hormone)
- AKT1 (AKT serine/threonine kinase 1)
- CAT (catalase)
- ANGPT2 (angiopoietin 2)
- GNAS (GNAS complex locus)
- HNRNPC (heterogeneous nuclear ribonucleoprotein C)
- L1CAM (L1 cell adhesion molecule)
- SMAD1 (SMAD family member 1)
- ABCC2 (ATP binding cassette subfamily C member 2)
- MFN2 (mitofusin 2)
- DPYD (dihydropyrimidine dehydrogenase)
- CNR1 (cannabinoid receptor 1)
- HDAC3 (histone deacetylase 3)
- CAPN2 (calpain 2)
- HAX1 (HCLS1 associated protein X-1)
- WT1 (WT1 transcription factor)
- APOE (apolipoprotein E)
- SOD2 (superoxide dismutase 2)
- F3 (coagulation factor III, tissue factor)
- SREBF2 (sterol regulatory element binding transcription factor 2)
- KLF2 (KLF transcription factor 2)
- TP53 (tumor protein p53)
- SLC25A4 (solute carrier family 25 member 4)
- MMP2 (matrix metallopeptidase 2)
- MTHFR (methylenetetrahydrofolate reductase)
- CASQ1 (calsequestrin 1)
- IGF2 (insulin like growth factor 2)
- GH1 (growth hormone 1)
- GCG (glucagon)
- PIWIL1 (piwi like RNA-mediated gene silencing 1)
- IL6 (interleukin 6)
- CCL2 (C-C motif chemokine ligand 2)
- HSD17B10 (hydroxysteroid 17-beta dehydrogenase 10)
- MMP9 (matrix metallopeptidase 9)
- XBP1 (X-box binding protein 1)
- FLG (filaggrin)
- CRIPTO (cripto, EGF-CFC family member)
- RHOA (ras homolog family member A)
- TNFSF11 (TNF superfamily member 11)
- XIAP (X-linked inhibitor of apoptosis)
- CLDN19 (claudin 19)
- FGF3 (fibroblast growth factor 3)
- SIL1 (SIL1 nucleotide exchange factor)
- CBS (cystathionine beta-synthase)
- SHKBP1 (SH3KBP1 binding protein 1)
- CDH1 (cadherin 1)
- HMGA2 (high mobility group AT-hook 2)
- SERPINE1 (serpin family E member 1)
- H19 (H19 imprinted maternally expressed transcript)
- TNFRSF1A (TNF receptor superfamily member 1A)
- ZNF804A (zinc finger protein 804A)
- NOS3 (nitric oxide synthase 3)
- ANXA8 (annexin A8)
- TOPORS (TOP1 binding arginine/serine rich protein, E3 ubiquitin ligase)
- RETN (resistin)
- CREM (cAMP responsive element modulator)
- GALNT3 (polypeptide N-acetylgalactosaminyltransferase 3)
- BCL11B (BCL11 transcription factor B)
- HSPA5 (heat shock protein family A (Hsp70) member 5)
- RAB39B (RAB39B, member RAS oncogene family)
- XAF1 (XIAP associated factor 1)
- RDX (radixin)
- KLRK1 (killer cell lectin like receptor K1)
- TNFRSF1B (TNF receptor superfamily member 1B)
- IGF1 (insulin like growth factor 1)
- NOL3 (nucleolar protein 3)
- SLC35C1 (solute carrier family 35 member C1)
- NOTCH3 (notch receptor 3)
- MYL1 (myosin light chain 1)
- ATP5F1B (ATP synthase F1 subunit beta)
- EPHX1 (epoxide hydrolase 1)
- APOC3 (apolipoprotein C3)
- TIMP2 (TIMP metallopeptidase inhibitor 2)
- TXN (thioredoxin)
- SRSF1 (serine and arginine rich splicing factor 1)
- TNF (tumor necrosis factor)
- DEFB4A (defensin beta 4A)
- TXNIP (thioredoxin interacting protein)
- SLC6A4 (solute carrier family 6 member 4)
- CD44 (CD44 molecule (IN blood group))
- PECAM1 (platelet and endothelial cell adhesion molecule 1)
- ADIPOR1 (adiponectin receptor 1)
- VEGFA (vascular endothelial growth factor A)
- DIO1 (iodothyronine deiodinase 1)
- ERVW-1 (endogenous retrovirus group W member 1, envelope)
- COMT (catechol-O-methyltransferase)
- SNCA (synuclein alpha)
- ADIPOQ (adiponectin, C1Q and collagen domain containing)
- ACVR1 (activin A receptor type 1)
- PIWIL2 (piwi like RNA-mediated gene silencing 2)
- MMP3 (matrix metallopeptidase 3)
- FST (follistatin)
- PER1 (period circadian regulator 1)
- PDX1 (pancreatic and duodenal homeobox 1)
- ERVK-6 (endogenous retrovirus group K member 6, envelope)
- CLDN2 (claudin 2)
- GRN (granulin precursor)
- NPY (neuropeptide Y)
- CASP8 (caspase 8)
- TARDBP (TAR DNA binding protein)

Set: disturbed
